# trmt2a

Organism: Homo sapiens
Source: Harmonizome dataset GeneRIF Biological Term Annotations
Set type: biological term
Association: gene-biological term associations from literature-supported statements describing functions of genes
Measurement: association by literature curation

tRNA methyltransferase 2 homolog A (S. cerevisiae). The protein encoded by this gene is of unknown function. However, it is orthologous to the mouse Trmt2a gene and contains an RNA methyltransferase domain. Expression of this gene varies during the cell cycle, with aberrant expression being a possible biomarker in certain breast cancers. Several transcript variants encoding two different isoforms have been found for this gene. [provided by RefSeq, Apr 2012] (NCBI Entrez Gene Database, 27037)

Genes (2):
- ERBB2 (erb-b2 receptor tyrosine kinase 2)
- TRMT2A (tRNA methyltransferase 2A)
